regulation of transcription initiation from RNA polymerase II promoter (GO:0060260)
Saccharomyces cerevisiae, YeastEnrichr library GO Biological Process 2018

Set type: genes annotated to a Gene Ontology biological process

Genes (12):
- NCB2 (negative cofactor 2 transcription regulator complex subunit NCB2)
- CAK1 (cyclin-dependent protein kinase-activating kinase CAK1)
- SUB1 (chromatin-binding transcription coactivator SUB1)
- MOT1 (DNA-binding ATPase)
- SPT16 (chromatin-remodeling protein SPT16)
- DCP2 (decapping enzyme complex catalytic subunit)
- XRN1 (chromatin-binding exonuclease XRN1)
- CHD1 (chromatin-remodeling ATPase CHD1)
- SPT6 (chromatin-remodeling histone chaperone SPT6)
- ISW1 (chromatin-remodeling ATPase ISW1)
- GCN4 (amino acid starvation-responsive transcription factor GCN4)
- CTR9 (Ctr9p)
